# congenital stationary night blindness 1E

Organism: Homo sapiens
Source: Rat Genome Database disease ontology annotations
Evidence codes: IAGP association of genotype and phenotype; ISS sequence or structural similarity

A congenital stationary night blindness characterized by autosomal recessive inheritance that has material basis in homozygous or compound heterozygous mutation in the GPR179 gene on chromosome 17q12.

Genes annotated directly (1):
- GPR179 (G protein-coupled receptor 179): IAGP from ClinVar; IAGP from OMIM; IAGP from ClinVar PMID:22325361; 3 more

Identifier: DOID:0110869
Synonyms: congenital stationary night blindness 1E autosomal recessive; congenital stationary night blindness, type 1E; CSNB1E; CSNB, complete, autosomal recessive; GPR179-related condition; GPR179-RELATED DISORDERS
Parent terms: is a congenital stationary night blindness; is a autosomal recessive disease
